GO term: ubiquitin-like protein transferase activity
Species: Mus musculus
Database: Gene Ontology annotations
Description: Catalysis of the transfer of a ubiquitin-like from one protein to another via the reaction X-ULP + Y = Y-ULP + X, where both X-ULP and Y-ULP are covalent linkages. ULP represents a ubiquitin-like protein.
Identifier: GO:0019787
Synonyms: small conjugating protein transferase activity
Parent terms: is a aminoacyltransferase activity; is a catalytic activity, acting on a protein
Child terms with annotated genes: ubiquitin-protein transferase activity (448); Atg12 transferase activity (2); NEDD8 transferase activity (11); SUMO transferase activity (27); ISG15 transferase activity (4); ubiquitin-like protein conjugating enzyme activity (44); ubiquitin-like protein ligase activity (397); UFM1 transferase activity (2)
Aspect: molecular function
Further genes annotated only to more specific terms: 466
Evidence codes: IDA direct assay; IEA electronic annotation; ISO sequence orthology; ISS sequence or structural similarity

Genes annotated directly (4):
- Atg3 (autophagy related 3): enables, IEA; ISO
- Rnf139 (ring finger protein 139): enables, ISO
- Rnf14 (ring finger protein 14): enables, IEA; ISO; ISS PMID:11322894
- Ube2l6 (ubiquitin-conjugating enzyme E2L 6): enables, IDA PMID:15485925; IEA

Genes annotated directly: enables, IEA (5):
Atg10, Herc3, Herc4, Herc6, Ube2l3
